Organism: Homo sapiens
Source: Harmonizome dataset DGIdb Drug Targets 2026
Set type: drug
Association: protein-drug associations by data aggregation and curation
Measurement: association by data aggregation

Genes (19):
MKI67, CDKN2A, CCND3, CCND2, CDK6, SMARCA4, CDK4, CCND1, KRAS, NRAS, ERBB2, ABCB1, PGR, ESR1, ESR2, BRAF, PIK3CA, CYP3A4, TP53

Gene list: ABEMACICLIB
Link: https://dgidb.org/results?searchType=drug&searchTerms=ABEMACICLIB
